Organism: Mus musculus
Source: Enrichr library MGI Mammalian Phenotype 2017
Set type: genes associated with a phenotype

Genes (36):
Abca4, Agtpbp1, Alcam, Bbs1, Bbs10, Bbs4, Ccdc66, Chm, Clcn2, Crx, Rho, Elovl4, Fam161a, Fscn2, Gnat2, Guca1a, Lca5, Lmo7, Lztfl1, Mertk, Pde6b, Prkcq, Prph2, Rbp1, Rbp3,
Rp1, Rp1l1, Rpe65, Rpgr, Rpgrip1, Rs1, Sema4a, Slc24a1, Tub, Tulp1, Uchl3

Gene list: MP:0003729 abnormal photoreceptor outer segment morphology
